# interleukin-8 binding

Organism: Bos taurus
Source: Gene Ontology annotations
Aspect: molecular function
Evidence codes: IEA electronic annotation

Binding to interleukin-8.

Genes annotated directly (2):
- CXCR2 (C-X-C motif chemokine receptor 2): enables, IEA
- CXCR1 (chemokine (C-X-C motif) receptor 1): enables, IEA

Identifier: GO:0019959
Synonyms: IL-8 binding
Parent terms: is a C-X-C chemokine binding
